Organism: Rattus norvegicus
Source: miEAA, GO Annotations indirect mature

microRNAs (1):
- rno-miR-200a-3p

microRNA set: negative regulation of release of sequestered calcium ion into cytosol (GO:0051280)
